Organism: Homo sapiens
Source: Harmonizome dataset DISEASES Text-mining Gene-Disease Association Evidence Scores
Set type: disease
Association: gene-disease associations from automated text-mining of biomedical literature
Measurement: association by text-mining

Genes (11):
- ACADS (acyl-CoA dehydrogenase short chain)
- IGLL5 (immunoglobulin lambda like polypeptide 5)
- GAA (alpha glucosidase)
- SERPINA1 (serpin family A member 1)
- LCK (LCK proto-oncogene, Src family tyrosine kinase)
- PLAT (plasminogen activator, tissue type)
- AVP (arginine vasopressin)
- NPPA (natriuretic peptide A)
- NOTCH1 (notch receptor 1)
- GPC3 (glypican 3)
- APOE (apolipoprotein E)

Gene list: carotid artery dissection
